Organism: Candida parapsilosis CDC317
Source: Gene Ontology annotations
Aspect: cellular component
Evidence codes: IEA electronic annotation

Genes annotated directly: located in, IEA (19):
- APL4 (Apl4p)
- FKS1
- OCH1 (Och1p)
- ANP1 (Anp1p)
- RGD1 (Rgd1p)
- OPT1 (oligopeptide transporter)
- KEX2 (kexin)
- GEA2 (Arf family guanine nucleotide exchange factor)
- CPAR2_805670 (protein retreival receptor)
- MNN10 (alpha-1,6-mannosyltransferase)
- VTI1 (v-SNARE protein)
- CPAR2_106490 (uncharacterized protein)
- CPAR2_400430 (clathrin light chain)
- MNN11 (alpha-1,6-mannosyltransferase)
- SLY41 (Sly41p)
- CPAR2_401910 (apyrase)
- CPAR2_203120 (uncharacterized protein)
- MNN9 (mannosyltransferase complex subunit)
- CPAR2_400550 (clathrin light chain)

Further genes annotated to more specific terms (10):
PEP1, CPAR2_405340, CPAR2_403590, ERD1, CPAR2_702580, CPAR2_403020, FLC2, SEC34, CHC1, CPAR2_503660

GO term: Golgi apparatus
A membrane-bound cytoplasmic organelle of the endomembrane system that further processes the core oligosaccharides (e.g. N-glycans) added to proteins in the endoplasmic reticulum and packages them into membrane-bound vesicles. The Golgi apparatus operates at the intersection of the secretory, lysosomal, and endocytic pathways.
Identifier: GO:0005794
Synonyms: Golgi complex
Parent terms: is a intracellular membrane-bounded organelle; part of cytoplasm; part of endomembrane system
Child terms with annotated genes: Golgi membrane (9); cis-Golgi network (2); clathrin coat of trans-Golgi network vesicle (3); Golgi apparatus subcompartment (3)
